Organism: Saccharomyces cerevisiae S288C
Source: Saccharomyces Genome Database phenotype annotations

Genes whose perturbation gives this phenotype (233):
- DEF1: null, systematic mutation set, 15- to >20-fold more sensitive than wt PMID:14871844
- BEM2: null, systematic mutation set, 5- to 10-fold more sensitive than wt PMID:14871844
- PFD1: null, systematic mutation set, 15- to >20-fold more sensitive than wt PMID:14871844
- GGC1: null, systematic mutation set, 10- to 15-fold more sensitive than wt PMID:14871844
- DBP7: null, systematic mutation set, 10- to 15-fold more sensitive than wt PMID:14871844
- MNN9: null, systematic mutation set, 15- to >20-fold more sensitive than wt PMID:14871844
- OCT1: null, systematic mutation set, 10- to 15-fold more sensitive than wt PMID:14871844
- VPS9: null, systematic mutation set, 15- to >20-fold more sensitive than wt PMID:14871844
- ATP14 (F1F0 ATP synthase subunit h): null, systematic mutation set, 10- to 15-fold more sensitive than wt PMID:14871844
- PAP2: null, systematic mutation set, 10- to 15-fold more sensitive than wt PMID:14871844
- MRE11: null, systematic mutation set, 15- to >20-fold more sensitive than wt PMID:14871844
- NPL6: null, systematic mutation set, 15- to >20-fold more sensitive than wt PMID:14871844
- SWS2: null, systematic mutation set, 5- to 10-fold more sensitive than wt PMID:14871844
- GLY1 (threonine aldolase GLY1): null, systematic mutation set, 15- to >20-fold more sensitive than wt PMID:14871844
- YGL072C: null, systematic mutation set, 10- to 15-fold more sensitive than wt PMID:14871844
- DHH1: null, systematic mutation set, 15- to >20-fold more sensitive than wt PMID:14871844
- BUD23: null, systematic mutation set, 10- to 15-fold more sensitive than wt PMID:14871844
- YOR333C: null, systematic mutation set, 15- to >20-fold more sensitive than wt PMID:14871844
- VPH2: null, systematic mutation set, 10- to 15-fold more sensitive than wt PMID:14871844
- RVS161: null, systematic mutation set, 10- to 15-fold more sensitive than wt PMID:14871844
- IWR1: null, systematic mutation set, 10- to 15-fold more sensitive than wt PMID:14871844
- CDC10 (septin CDC10): null, systematic mutation set, 10- to 15-fold more sensitive than wt PMID:14871844
- YMR031W-A: null, systematic mutation set, 10- to 15-fold more sensitive than wt PMID:14871844
- GAS1: null, systematic mutation set, 10- to 15-fold more sensitive than wt PMID:14871844
- CTK3: null, systematic mutation set, 15- to >20-fold more sensitive than wt PMID:14871844
- KRE28: null, systematic mutation set, 10- to 15-fold more sensitive than wt PMID:14871844
- ILM1: null, systematic mutation set, 10- to 15-fold more sensitive than wt PMID:14871844
- THP1: null, systematic mutation set, 10- to 15-fold more sensitive than wt PMID:14871844
- VPS27 (ESCRT-0 subunit protein VPS27): null, systematic mutation set, 10- to 15-fold more sensitive than wt PMID:14871844
- TIF3: null, systematic mutation set, 15- to >20-fold more sensitive than wt PMID:14871844
- BUD20: null, systematic mutation set, 10- to 15-fold more sensitive than wt PMID:14871844
- RRN10: null, systematic mutation set, 10- to 15-fold more sensitive than wt PMID:14871844
- YME1: null, systematic mutation set, 10- to 15-fold more sensitive than wt PMID:14871844
- RPB9 (DNA-directed RNA polymerase II core subunit RPB9): null, systematic mutation set, 10- to 15-fold more sensitive than wt PMID:14871844
- SRB2: null, systematic mutation set, 10- to 15-fold more sensitive than wt PMID:14871844
- SRB5: null, systematic mutation set, 10- to 15-fold more sensitive than wt PMID:14871844
- RCY1: null, systematic mutation set, 15- to >20-fold more sensitive than wt PMID:14871844
- CHS1: null, systematic mutation set, 10- to 15-fold more sensitive than wt PMID:14871844
- VPS52: null, systematic mutation set, 10- to 15-fold more sensitive than wt PMID:14871844
- ATP11: null, systematic mutation set, 10- to 15-fold more sensitive than wt PMID:14871844
- UGO1: null, systematic mutation set, 10- to 15-fold more sensitive than wt PMID:14871844
- CDC40: null, systematic mutation set, 10- to 15-fold more sensitive than wt PMID:14871844
- TIF4631: null, systematic mutation set, 10- to 15-fold more sensitive than wt PMID:14871844
- SWI4: null, systematic mutation set, 10- to 15-fold more sensitive than wt PMID:14871844
- PAT1: null, systematic mutation set, 10- to 15-fold more sensitive than wt PMID:14871844
- SNF1: null, systematic mutation set, 10- to 15-fold more sensitive than wt PMID:14871844
- NHX1: null, systematic mutation set, 5- to 10-fold more sensitive than wt PMID:14871844
- YLR374C: null, systematic mutation set, 10- to 15-fold more sensitive than wt PMID:14871844
- VPS45: null, systematic mutation set, 15- to >20-fold more sensitive than wt PMID:14871844
- YGR237C: null, systematic mutation set, 10- to 15-fold more sensitive than wt PMID:14871844
- RAD57: null, systematic mutation set, 10- to 15-fold more sensitive than wt PMID:14871844
- RSM7 (mitochondrial 37S ribosomal protein uS7m RSM7): null, systematic mutation set, 10- to 15-fold more sensitive than wt PMID:14871844
- SNT309: null, systematic mutation set, 5- to 10-fold more sensitive than wt PMID:14871844
- RPL39: null, systematic mutation set, 10- to 15-fold more sensitive than wt PMID:14871844
- SSQ1: null, systematic mutation set, 10- to 15-fold more sensitive than wt PMID:14871844
- APM1: null, systematic mutation set, 10- to 15-fold more sensitive than wt PMID:14871844
- GET1: null, systematic mutation set, 10- to 15-fold more sensitive than wt PMID:14871844
- RSM22 (tRNA methyltransferase RSM22): null, systematic mutation set, 10- to 15-fold more sensitive than wt PMID:14871844
- RPL35A: null, systematic mutation set, 15- to >20-fold more sensitive than wt PMID:14871844
- CDC50: null, systematic mutation set, 10- to 15-fold more sensitive than wt PMID:14871844
- BUD25: null, systematic mutation set, 10- to 15-fold more sensitive than wt PMID:14871844
- ISA1: null, systematic mutation set, 5- to 10-fold more sensitive than wt PMID:14871844
- KCS1 (inositol polyphosphate kinase KCS1): null, systematic mutation set, 10- to 15-fold more sensitive than wt PMID:14871844
- CTF18: null, systematic mutation set, 10- to 15-fold more sensitive than wt PMID:14871844
- TAF14: null, systematic mutation set, 15- to >20-fold more sensitive than wt PMID:14871844
- REI1: null, systematic mutation set, 10- to 15-fold more sensitive than wt PMID:14871844
- SLG1: null, systematic mutation set, 10- to 15-fold more sensitive than wt PMID:14871844
- YDJ1: null, systematic mutation set, 10- to 15-fold more sensitive than wt PMID:14871844
- SAC3: null, systematic mutation set, 10- to 15-fold more sensitive than wt PMID:14871844
- CTK2: null, systematic mutation set, 10- to 15-fold more sensitive than wt PMID:14871844
- SPT10: null, systematic mutation set, 15- to >20-fold more sensitive than wt PMID:14871844
- RML2: null, systematic mutation set, 10- to 15-fold more sensitive than wt PMID:14871844
- BAT2: null, systematic mutation set, more sensitive than wt PMID:14871844
- GON7: null, systematic mutation set, 5- to 10-fold more sensitive than wt PMID:14871844
- GRR1: null, systematic mutation set, 10- to 15-fold more sensitive than wt PMID:14871844
- AKR1: null, systematic mutation set, 15- to >20-fold more sensitive than wt PMID:14871844
- GET2: null, systematic mutation set, 10- to 15-fold more sensitive than wt PMID:14871844
- MRPS8: null, systematic mutation set, 10- to 15-fold more sensitive than wt PMID:14871844
- APQ13: null, systematic mutation set, 5- to 10-fold more sensitive than wt PMID:14871844
- HHT2: overexpression, classical genetics, inidcative of increased sensitivity to DNA damage PMID:22850743
- VPS15 (ubiquitin-binding serine/threonine protein kinase VPS15): null, systematic mutation set, 5- to 10-fold more sensitive than wt PMID:14871844
- SWF1: null, systematic mutation set, 10- to 15-fold more sensitive than wt PMID:14871844
- FKS1: null, systematic mutation set, 15- to >20-fold more sensitive than wt PMID:14871844
- VPS16: null, systematic mutation set, 10- to 15-fold more sensitive than wt PMID:14871844
- PRO1: null, systematic mutation set, 15- to >20-fold more sensitive than wt PMID:14871844
- PLC1: null, systematic mutation set, 10- to 15-fold more sensitive than wt PMID:14871844
- ASC1: null, systematic mutation set, 5- to 10-fold more sensitive than wt PMID:14871844
- GPH1: null, systematic mutation set, 10- to 15-fold more sensitive than wt PMID:14871844
- OST4: null, systematic mutation set, 15- to >20-fold more sensitive than wt PMID:14871844
- AIM10: null, systematic mutation set, 10- to 15-fold more sensitive than wt PMID:14871844
- MON2: null, systematic mutation set, 10- to 15-fold more sensitive than wt PMID:14871844
- VPS20: null, systematic mutation set, 10- to 15-fold more sensitive than wt PMID:14871844
- ARC18: null, systematic mutation set, 15- to >20-fold more sensitive than wt PMID:14871844
- BRE5 (Bre5p): null, systematic mutation set, 5- to 10-fold more sensitive than wt PMID:14871844
- CTK1: null, systematic mutation set, 15- to >20-fold more sensitive than wt PMID:14871844
- INP53: null, systematic mutation set, 10- to 15-fold more sensitive than wt PMID:14871844
- LCB4 (sphinganine kinase LCB4): null, systematic mutation set, 10- to 15-fold more sensitive than wt PMID:14871844
- SPT7: null, systematic mutation set, 15- to >20-fold more sensitive than wt PMID:14871844
- RPL13B: null, systematic mutation set, 10- to 15-fold more sensitive than wt PMID:14871844
- VMS1: null, systematic mutation set, 15- to >20-fold more sensitive than wt PMID:14871844
- MET22: null, systematic mutation set, 10- to 15-fold more sensitive than wt PMID:14871844
- END3: null, systematic mutation set, 15- to >20-fold more sensitive than wt PMID:14871844; null, classical genetics PMID:15855155
- VPS51: null, systematic mutation set, 10- to 15-fold more sensitive than wt PMID:14871844
- ADE12: null, systematic mutation set, 5- to 10-fold more sensitive than wt PMID:14871844
- SLX8: null, systematic mutation set, 10- to 15-fold more sensitive than wt PMID:14871844
- PDA1: null, systematic mutation set, 10- to 15-fold more sensitive than wt PMID:14871844
- GCS1: null, systematic mutation set, 10- to 15-fold more sensitive than wt PMID:14871844
- XRN1: null, systematic mutation set, 15- to >20-fold more sensitive than wt PMID:14871844
- AFG3: null, systematic mutation set, 10- to 15-fold more sensitive than wt PMID:14871844
- SPF1: null, systematic mutation set, 10- to 15-fold more sensitive than wt PMID:14871844
- ZUO1: null, systematic mutation set, 10- to 15-fold more sensitive than wt PMID:14871844
- MSF1: null, systematic mutation set, 10- to 15-fold more sensitive than wt PMID:14871844
- EST2: null, systematic mutation set, 10- to 15-fold more sensitive than wt PMID:14871844
- CYS4 (cystathionine beta-synthase CYS4): null, systematic mutation set, 5- to 10-fold more sensitive than wt PMID:14871844
- CAT5: null, systematic mutation set, 10- to 15-fold more sensitive than wt PMID:14871844
- EFG1: null, systematic mutation set, 10- to 15-fold more sensitive than wt PMID:14871844
- EGD2: null, systematic mutation set, 10- to 15-fold more sensitive than wt PMID:14871844
- BUD32: null, systematic mutation set, 10- to 15-fold more sensitive than wt PMID:14871844
- YOR342C: null, systematic mutation set, 15- to >20-fold more sensitive than wt PMID:14871844
- ARV1: null, systematic mutation set, 10- to 15-fold more sensitive than wt PMID:14871844
- BUD16: null, systematic mutation set, 10- to 15-fold more sensitive than wt PMID:14871844
- BUD27: null, systematic mutation set, 10- to 15-fold more sensitive than wt PMID:14871844
- MNN10: null, systematic mutation set, 5- to 10-fold more sensitive than wt PMID:14871844
- ASF1: null, systematic mutation set, 10- to 15-fold more sensitive than wt PMID:14871844
- DIA2: null, systematic mutation set, 10- to 15-fold more sensitive than wt PMID:14871844
- RPB4: null, systematic mutation set, 10- to 15-fold more sensitive than wt PMID:14871844
- RPL1B: null, systematic mutation set, 15- to >20-fold more sensitive than wt PMID:14871844
- NAT3: null, systematic mutation set, 15- to >20-fold more sensitive than wt PMID:14871844
- REG1: null, systematic mutation set, 10- to 15-fold more sensitive than wt PMID:14871844
- PFK2 (6-phosphofructokinase subunit beta): null, systematic mutation set, 10- to 15-fold more sensitive than wt PMID:14871844
- PEX32: null, systematic mutation set, 15- to >20-fold more sensitive than wt PMID:14871844
- RAD54: null, systematic mutation set, 10- to 15-fold more sensitive than wt PMID:14871844
- ERG6: null, systematic mutation set, 15- to >20-fold more sensitive than wt PMID:14871844
- SHE4: null, systematic mutation set, 10- to 15-fold more sensitive than wt PMID:14871844
- VPS8 (CORVET complex membrane-binding subunit VPS8): null, systematic mutation set, 15- to >20-fold more sensitive than wt PMID:14871844
- FUN12: null, systematic mutation set, 15- to >20-fold more sensitive than wt PMID:14871844
- GAL11: null, systematic mutation set, 10- to 15-fold more sensitive than wt PMID:14871844
- SPS4: null, systematic mutation set, 10- to 15-fold more sensitive than wt PMID:14871844
- VPS54: null, systematic mutation set, 10- to 15-fold more sensitive than wt PMID:14871844
- POP2: null, systematic mutation set, 15- to >20-fold more sensitive than wt PMID:14871844
- RSM19: null, systematic mutation set, 10- to 15-fold more sensitive than wt PMID:14871844
- VPS24: null, systematic mutation set, 10- to 15-fold more sensitive than wt PMID:14871844
- VPS3: null, systematic mutation set, 15- to >20-fold more sensitive than wt PMID:14871844
- RTT109: null, systematic mutation set, 10- to 15-fold more sensitive than wt PMID:14871844
- SFP1: null, systematic mutation set, 10- to 15-fold more sensitive than wt PMID:14871844
- UBP3: null, systematic mutation set, 10- to 15-fold more sensitive than wt PMID:14871844
- ROX3: null, systematic mutation set, 10- to 15-fold more sensitive than wt PMID:14871844
- TUF1: null, systematic mutation set, 5- to 10-fold more sensitive than wt PMID:14871844
- ANP1: null, systematic mutation set, 10- to 15-fold more sensitive than wt PMID:14871844
- DIA4: null, systematic mutation set, 5- to 10-fold more sensitive than wt PMID:14871844
- PHO85: null, systematic mutation set, 15- to >20-fold more sensitive than wt PMID:14871844
- VPS69 (Dubious open reading frame; unlikely to encode a functional protein, based on available experimental and comparative sequence data; not conserved in closely related Saccharomyces species; 85% of ORF overlaps the verified gene SRP54; deletion causes a vacuolar protein sorting defect): null, systematic mutation set, 10- to 15-fold more sensitive than wt PMID:14871844
- RIB4: null, systematic mutation set, 10- to 15-fold more sensitive than wt PMID:14871844
- MRPL51: null, systematic mutation set, 10- to 15-fold more sensitive than wt PMID:14871844
- XRS2: null, systematic mutation set, 10- to 15-fold more sensitive than wt PMID:14871844
- CAX4: null, systematic mutation set, 15- to >20-fold more sensitive than wt PMID:14871844
- OPI11: null, systematic mutation set, 15- to >20-fold more sensitive than wt PMID:14871844
- APL2: null, systematic mutation set, 10- to 15-fold more sensitive than wt PMID:14871844
- RTS1: null, systematic mutation set, 10- to 15-fold more sensitive than wt PMID:14871844; null, classical genetics, sensitivity further increased when combined with a rad51 null PMID:31781172
- CNM67: null, systematic mutation set, 10- to 15-fold more sensitive than wt PMID:14871844
- AGP2: overexpression, classical genetics PMID:14871844
- RPP1A: null, systematic mutation set, 10- to 15-fold more sensitive than wt PMID:14871844
- PEP12 (SNAP receptor PEP12): null, systematic mutation set, 10- to 15-fold more sensitive than wt PMID:14871844
- PEP5: null, systematic mutation set, 15- to >20-fold more sensitive than wt PMID:14871844
- CHC1: null, systematic mutation set, 15- to >20-fold more sensitive than wt PMID:14871844
- BUD31: null, systematic mutation set, 10- to 15-fold more sensitive than wt PMID:14871844
- GLO3: null, systematic mutation set, 10- to 15-fold more sensitive than wt PMID:14871844
- BRF1 (transcription factor TFIIIB subunit BRF1): null, systematic mutation set, 5- to 10-fold more sensitive than wt PMID:14871844
- SPT20: null, systematic mutation set, 15- to >20-fold more sensitive than wt PMID:14871844
- GEM1: null, systematic mutation set, 10- to 15-fold more sensitive than wt PMID:14871844
- SSN8: null, systematic mutation set, 10- to 15-fold more sensitive than wt PMID:14871844
- GUP1: null, systematic mutation set, 10- to 15-fold more sensitive than wt PMID:14871844
- SAC6: null, systematic mutation set, 10- to 15-fold more sensitive than wt PMID:14871844
- MDJ1: null, systematic mutation set, 5- to 10-fold more sensitive than wt PMID:14871844
- UMP1: null, systematic mutation set, 10- to 15-fold more sensitive than wt PMID:14871844
- CTF4: null, systematic mutation set, 10- to 15-fold more sensitive than wt PMID:14871844
- ARC1: null, systematic mutation set, 10- to 15-fold more sensitive than wt PMID:14871844
- RPL27A: null, systematic mutation set, 15- to >20-fold more sensitive than wt PMID:14871844
- RAD6: null, systematic mutation set, 15- to >20-fold more sensitive than wt PMID:14871844
- CTF8: null, systematic mutation set, 10- to 15-fold more sensitive than wt PMID:14871844
- YPT6: null, systematic mutation set, 10- to 15-fold more sensitive than wt PMID:14871844
- LOC1: null, systematic mutation set, 10- to 15-fold more sensitive than wt PMID:14871844
- BUR2: null, systematic mutation set, 15- to >20-fold more sensitive than wt PMID:14871844
- EAP1: null, systematic mutation set, 10- to 15-fold more sensitive than wt PMID:14871844
- SSZ1: null, systematic mutation set, 15- to >20-fold more sensitive than wt PMID:14871844
- ROT2: null, systematic mutation set, 10- to 15-fold more sensitive than wt PMID:14871844
- PMP3: null, systematic mutation set, 15- to >20-fold more sensitive than wt PMID:14871844
- YPT7: null, systematic mutation set, 10- to 15-fold more sensitive than wt PMID:14871844
- VPS25: null, systematic mutation set, 15- to >20-fold more sensitive than wt PMID:14871844
- HOF1: null, systematic mutation set, 15- to >20-fold more sensitive than wt PMID:14871844
- IMP2: null, systematic mutation set, 15- to >20-fold more sensitive than wt PMID:14871844
- ERG2: null, systematic mutation set, 5- to 10-fold more sensitive than wt PMID:14871844
- RAI1: null, systematic mutation set, 10- to 15-fold more sensitive than wt PMID:14871844
- SHP1: null, systematic mutation set, 10- to 15-fold more sensitive than wt PMID:14871844
- RVS167: null, systematic mutation set, 10- to 15-fold more sensitive than wt PMID:14871844
- ADH1: null, systematic mutation set, 10- to 15-fold more sensitive than wt PMID:14871844
- ATP15: null, systematic mutation set, 10- to 15-fold more sensitive than wt PMID:14871844
- SWI6: null, systematic mutation set, 15- to >20-fold more sensitive than wt PMID:14871844
- VPS4: null, systematic mutation set, 10- to 15-fold more sensitive than wt PMID:14871844
- CCR4: null, systematic mutation set, 15- to >20-fold more sensitive than wt PMID:14871844
- SIN4: null, systematic mutation set, 10- to 15-fold more sensitive than wt PMID:14871844
- IES6: null, systematic mutation set, 5- to 10-fold more sensitive than wt PMID:14871844
- ATP12: null, systematic mutation set, 10- to 15-fold more sensitive than wt PMID:14871844
- RIC1: null, systematic mutation set, 15- to >20-fold more sensitive than wt PMID:14871844
- RNR4: null, systematic mutation set, 10- to 15-fold more sensitive than wt PMID:14871844
- RPS0B: null, systematic mutation set, 10- to 15-fold more sensitive than wt PMID:14871844
- LOA1: null, systematic mutation set, 10- to 15-fold more sensitive than wt PMID:14871844
- HOC1: null, systematic mutation set, 10- to 15-fold more sensitive than wt PMID:14871844
- RNR1: null, systematic mutation set, 10- to 15-fold more sensitive than wt PMID:14871844
- ARP5: null, systematic mutation set, 5- to 10-fold more sensitive than wt PMID:14871844
- TPS1: null, systematic mutation set, 10- to 15-fold more sensitive than wt PMID:14871844
- FAB1: null, systematic mutation set, 15- to >20-fold more sensitive than wt PMID:14871844
- PPA2: null, systematic mutation set, 5- to 10-fold more sensitive than wt PMID:14871844
- MSY1: null, systematic mutation set, 5- to 10-fold more sensitive than wt PMID:14871844
- ADK1: null, systematic mutation set, 10- to 15-fold more sensitive than wt PMID:14871844
- HTL1: null, systematic mutation set, 15- to >20-fold more sensitive than wt PMID:14871844
- SPT21: null, systematic mutation set, 10- to 15-fold more sensitive than wt PMID:14871844
- SNF6: null, systematic mutation set, 10- to 15-fold more sensitive than wt PMID:14871844
- DID4: null, systematic mutation set, 10- to 15-fold more sensitive than wt PMID:14871844
- YCL007C: null, systematic mutation set, 15- to >20-fold more sensitive than wt PMID:14871844
- DOC1: null, systematic mutation set, 10- to 15-fold more sensitive than wt PMID:14871844
- ATG17 (protein kinase regulatory subunit ATG17): null, systematic mutation set, 15- to >20-fold more sensitive than wt PMID:14871844
- SPC72: null, systematic mutation set, 15- to >20-fold more sensitive than wt PMID:14871844
- TOM5 (Tom5p): null, systematic mutation set, 10- to 15-fold more sensitive than wt PMID:14871844
- ERG4 (delta(24(24(1)))-sterol reductase): null, systematic mutation set, 15- to >20-fold more sensitive than wt PMID:14871844
- RAD27: null, systematic mutation set, 10- to 15-fold more sensitive than wt PMID:14871844
- LAG2: null, systematic mutation set, 10- to 15-fold more sensitive than wt PMID:14871844
- VAM6: null, systematic mutation set, 10- to 15-fold more sensitive than wt PMID:14871844
- VPS1: null, systematic mutation set, 10- to 15-fold more sensitive than wt PMID:14871844
- OPT2 (Opt2p): null, systematic mutation set, 10- to 15-fold more sensitive than wt PMID:14871844; null, classical genetics PMID:19767828
- YAF9: null, systematic mutation set, 10- to 15-fold more sensitive than wt PMID:14871844
- FYV6: null, systematic mutation set, 10- to 15-fold more sensitive than wt PMID:14871844
- SRB8: null, systematic mutation set, 10- to 15-fold more sensitive than wt PMID:14871844

Phenotype: resistance to chemicals: decreased (bleomycin A5)
Parent terms: is a resistance to chemicals: decreased
